# autosomal recessive nonsyndromic deafness 123

Organism: Rattus norvegicus
Source: Rat Genome Database disease ontology annotations
Evidence codes: ISO sequence orthology

An autosomal recessive nonsyndromic deafness characterized by bilateral severe to profound hearing impairment with onset as early as the first decade of life that has material basis in homozygous mutation in the STX4 gene on chromosome 16p11.

Genes annotated directly (1):
- Stx4 (syntaxin 4): ISO from OMIM

Identifier: DOID:0070670
Synonyms: DFNB123
Parent terms: is a autosomal recessive nonsyndromic deafness
